Organism: Homo sapiens
Source: miEAA, NPInter mature

microRNAs (1):
hsa-miR-16-1-3p

microRNA set: AGER
